Organism: Xenopus tropicalis
Source: Alliance of Genome Resources disease annotations
Evidence codes: IEA electronic annotation

Associated genes (4):
- havcr1 (hepatitis A virus cellular receptor 1): marker via orthology, IEA based on TIMD4 (Hsa)
- LOC100485927 (toll-like receptor 2 type-2): marker via orthology, IEA based on TLR2 (Hsa)
- mhc2-dab (major histocompatibility complex, class II, DA beta): implicated via orthology, IEA based on HLA-DRB1 (Hsa); IEA based on HLA-DQB1 (Hsa)
- tlr2 (toll like receptor 2): marker via orthology, IEA based on TLR2 (Hsa)

Disease: alveolar echinococcosis
An echinococcosis that is caused by the larvae of Echinococcus multilocularis affecting the liver as a slow growing, destructive tumor, with abdominal pain, biliary obstruction, and occasionally metastatic lesions into the lungs and brain.
Identifier: DOID:12148
Synonyms: alveolococcosis; multilocular hydatid; small fox tapeworm
Parent terms: is a echinococcosis; is a liver disease; is a lung disease; is a Hepatic Echinococcosis; is a brain disease
